Organism: Rattus norvegicus
Source: miEAA, GO Annotations indirect mature

microRNAs (2):
- rno-miR-141-3p
- rno-miR-146a-5p

microRNA set: toll-like receptor 2 signaling pathway (GO:0034134)
